Organism: Arabidopsis thaliana
Source: Gene Ontology annotations
Aspect: cellular component
Evidence codes: IBA biological aspect of ancestor; IDA direct assay

Genes annotated directly (3):
- AKINBETA1: part of, IDA PMID:30003611; IBA
- AT2G28060: part of, IDA PMID:30003611; IBA
- AT4G16360: part of, IDA PMID:30003611; IBA

GO term: nucleotide-activated protein kinase complex
A protein complex that possesses nucleotide-dependent protein kinase activity. The nucleotide can be AMP (in S. pombe and human) or ADP (in S. cerevisiae).
Identifier: GO:0031588
Parent terms: is a intracellular protein-containing complex; is a protein kinase complex
